Regulator (lncRNA or gene): SAP30-2:1
Species: Homo sapiens
Database: LncTarD

Positively regulated targets (1):
- HAND2 (heart and neural crest derivatives expressed 2): Congenital heart disease, cell proliferation(-); PMID 32820380
